Compounds and their targets, Probes & Drugs
Organism: Homo sapiens

FUSIDIENOL: FNTA (biochemical pActivity 6.26); FNTB (biochemical pActivity 6.26)
FGTI-2734: FNTA (biochemical pActivity 6.28; cellular pActivity 5.57); PGGT1B (biochemical pActivity 6.28; cellular pActivity 5.57); FNTB (biochemical pActivity 6.6; cellular pActivity 7.05)
FTI-249: FNTA (biochemical pActivity 6.46); FNTB (biochemical pActivity 6.46)
PD096090: FNTA (biochemical pActivity 6.46); PGGT1B (biochemical pActivity 6.46)
PD081831: FNTA (biochemical pActivity 6.51); PGGT1B (biochemical pActivity 6.51); FNTB (biochemical pActivity 9.02)
ACTINOPLANIC ACID A: FNTA (biochemical pActivity 6.64); FNTB (biochemical pActivity 6.64)
SCH-44342: FNTA (biochemical pActivity 6.6; cellular pActivity 6.0); FNTB (biochemical pActivity 6.6; cellular pActivity 6.0)
RPR-114334: FNTA (biochemical pActivity 6.7); FNTB (biochemical pActivity 6.7)
PD070463: FNTA (biochemical pActivity 6.7); FNTB (biochemical pActivity 6.7); PGGT1B (biochemical pActivity 7.28)
PB-81: FNTA (biochemical pActivity 6.8); FNTB (biochemical pActivity 6.8)
GGTI-298: FNTA (biochemical pActivity 6.82); PGGT1B (biochemical pActivity 6.82)
PD082656: FNTA (biochemical pActivity 6.96); PGGT1B (biochemical pActivity 6.96); FNTB (biochemical pActivity 9.21)
PD085079: FNTA (biochemical pActivity 6.96); PGGT1B (biochemical pActivity 6.96); FNTB (biochemical pActivity 9.22)
FTase Inhibitor II: FNTA (biochemical pActivity 6.98); FNTB (biochemical pActivity 6.98)
ICX5600012: FNTA (biochemical pActivity 7.05; cellular pActivity 6.28); FNTB (biochemical pActivity 7.05; cellular pActivity 6.28)
FPT Inhibitor I: FNTA (biochemical pActivity 7.12); FNTB (biochemical pActivity 7.12)
PD082821: FNTA (biochemical pActivity 7.14); FNTB (biochemical pActivity 7.14)
PD081951: FNTA (biochemical pActivity 7.17); FNTB (biochemical pActivity 7.17)
PD082636: FNTA (biochemical pActivity 7.22); FNTB (biochemical pActivity 7.22)
GGTI-298: FNTA (biochemical pActivity 7.27); PGGT1B (biochemical pActivity 7.27); FFP (biochemical pActivity 4.8)
PD085366: FNTA (biochemical pActivity 7.31); FNTB (biochemical pActivity 7.31)
GGTI-2133: FNTA (biochemical pActivity 7.42); PGGT1B (biochemical pActivity 7.42); FNTB (biochemical pActivity 5.27)
L-731735: FNTA (biochemical pActivity 7.7); FNTB (biochemical pActivity 7.7); PGGT1B (biochemical pActivity 4.35)
PD081466: FNTA (biochemical pActivity 7.85); PGGT1B (biochemical pActivity 7.85); FNTB (biochemical pActivity 9.34)
PD-83176: FNTA (biochemical pActivity 8.0; cellular pActivity 6.38); FNTB (biochemical pActivity 8.0; cellular pActivity 6.38); PGGT1B (biochemical pActivity 5.9)
GGTI 286 trifluoroacetate salt: FNTA (biochemical pActivity 8.14; cellular pActivity 5.7); PGGT1B (biochemical pActivity 8.14; cellular pActivity 5.7); FNTB (biochemical pActivity 7.77)
PD134314: FNTA (biochemical pActivity 8.22); FNTB (biochemical pActivity 8.22)
PB-80: FNTA (biochemical pActivity 8.22); FNTB (biochemical pActivity 8.22)
RPR-113829: FNTA (biochemical pActivity 8.25); FNTB (biochemical pActivity 8.25)
PB-27: FNTA (biochemical pActivity 8.42); FNTB (biochemical pActivity 8.42)
PD085189: FNTA (biochemical pActivity 8.47); FNTB (biochemical pActivity 8.47); PGGT1B (biochemical pActivity 4.52)
PD083848: FNTA (biochemical pActivity 8.55); FNTB (biochemical pActivity 8.55); PGGT1B (biochemical pActivity 5.85)
PD083262: FNTA (biochemical pActivity 8.6); FNTB (biochemical pActivity 8.6); PGGT1B (biochemical pActivity 6.34)
PD081277: FNTA (biochemical pActivity 8.64; cellular pActivity 7.01); FNTB (biochemical pActivity 8.64; cellular pActivity 7.01)
BMS-404683: FNTA (biochemical pActivity 8.74); FNTB (biochemical pActivity 8.74)
PD081699: FNTA (biochemical pActivity 8.85); FNTB (biochemical pActivity 8.85); PGGT1B (biochemical pActivity 6.27)
PD081977: FNTA (biochemical pActivity 8.89); FNTB (biochemical pActivity 8.89); PGGT1B (biochemical pActivity 6.66)
FTI-2148: FNTA (biochemical pActivity 8.93; cellular pActivity 6.7); FNTB (biochemical pActivity 8.93; cellular pActivity 6.7)
PH-CBR-2016-001-HVAC-11959-0: FNTA (biochemical pActivity 8.96); FNTB (biochemical pActivity 8.96)
ABT-839: FNTA (biochemical pActivity 8.96; cellular pActivity 7.8); FNTB (biochemical pActivity 8.96; cellular pActivity 7.8)
